Human papillomavirus 179 E6 protein (gene: E6)
Homo sapiens, Enrichr library Virus-Host PPI P-HIPSTer 2020

Set type: human proteins that interact, or are predicted to interact, with a virus or viral protein
Resource: http://phipster.org/

Genes (13):
YWHAQ YWHAB GRB2 BAG3 SFN STAT1 STAT3 YWHAE YWHAH YWHAZ ARHGEF4 YWHAG SRC
